Organism: Homo sapiens
Source: Harmonizome dataset GO Biological Process Annotations 2025
Set type: biological process
Association: gene-biological process associations from curated gene annotations
Measurement: association by literature curation

Genes (17):
B4GAT1 TMTC2 POMT1 TMTC4 RXYLT1 LARGE1 DPM3 TMTC3 LARGE2 POMGNT2 CRPPA DPM1 TMTC1 DPM2 FKRP POMT2 FKTN

Set: protein O-linked mannosylation
The transfer of mannose from dolichyl activated mannose to the hydroxyl group of a seryl or threonyl residue of a protein acceptor molecule, to form an O-linked protein-sugar linkage. (Gene Ontology, GO_0035269)
Link: http://amigo.geneontology.org/amigo/term/GO:0035269
